Pazopanib hydrochloride
Homo sapiens, Enrichr library DSigDB

Set type: genes related to a drug: targets, kinase assay hits, perturbation signatures and literature links
Resource: http://tanlab.ucdenver.edu/DSigDB/DSigDBv1.0/

Genes (28):
- TNK2 (tyrosine kinase non receptor 2)
- LTK (leukocyte receptor tyrosine kinase)
- NEK2 (NIMA related kinase 2)
- PTK2 (protein tyrosine kinase 2)
- FLT1 (fms related receptor tyrosine kinase 1)
- AURKB (aurora kinase B)
- FLT4 (fms related receptor tyrosine kinase 4)
- MAPK9 (mitogen-activated protein kinase 9)
- CDK7 (cyclin dependent kinase 7)
- FGFR3 (fibroblast growth factor receptor 3)
- PDGFRA (platelet derived growth factor receptor alpha)
- MAP4K4 (mitogen-activated protein kinase kinase kinase kinase 4)
- LIMK1 (LIM domain kinase 1)
- ALK (ALK receptor tyrosine kinase)
- RET (ret proto-oncogene)
- PDGFRB (platelet derived growth factor receptor beta)
- TAOK1 (TAO kinase 1)
- ABL1 (ABL proto-oncogene 1, non-receptor tyrosine kinase)
- FGFR1 (fibroblast growth factor receptor 1)
- FYN (FYN proto-oncogene, Src family tyrosine kinase)
- MET (MET proto-oncogene, receptor tyrosine kinase)
- MAPK8 (mitogen-activated protein kinase 8)
- IGF1R (insulin like growth factor 1 receptor)
- LCK (LCK proto-oncogene, Src family tyrosine kinase)
- KIT (KIT proto-oncogene, receptor tyrosine kinase)
- CSF1R (colony stimulating factor 1 receptor)
- KDR (kinase insert domain receptor)
- ITK (IL2 inducible T cell kinase)
